# incoordination

Organism: Homo sapiens
Source: Harmonizome dataset HPO Gene-Disease Associations
Set type: phenotype
Association: gene-phenotype associations by mapping disease genes to disease phenotypes
Measurement: association by data aggregation

Genes (285):
AAAS, ABCA5, ABCB7, ABCD1, ACTA1, ADGRV1, AHI1, AIFM1, ALDH5A1, ALS2, ANOS1, APTX, ARL13B, ARL6, ASAH1, ASL, ATM, ATP10A, ATP1A2, ATP1A3, ATP8A2, ATXN10, ATXN8, ATXN8OS, B4GALNT1,
B9D1, BAZ1B, BBS1, BBS10, BBS12, BBS2, BBS4, BBS5, BBS7, BBS9, BMP15, BRAF, BTD, C4A, CA8, CACNA1A, CAPN3, CC2D2A, CDH23, CDKL5, CEP164, CEP290, CEP41, CHD7, CIB2,
CISD2, CLIP2, CLN5, CLN8, CLPP, CLRN1, CP, CPLANE1, CREBBP, CSPP1, CTDP1, CYFIP1, DKC1, DUSP6, DYNC1H1, EEF2, ELN, ELOVL4, ELP1, ERCC4, ERLIN2, FEZF1, FGF17, FGF8, FGFR1,
FHL1, FIG4, FKRP, FLRT3, FMR1, FOXG1, FOXI1, FSHR, FTL, GALT, GBA1, GBE1, GJA1, GJB1, GLRA1, GLRB, GMPPA, GPHN, GTF2I, GTF2IRD1, HARS1, HARS2, HDAC8, HEPACAM, HESX1,
HIC1, HLA-B, HLCS, HS6ST1, HSD17B4, IFT27, IL10, IL12RB2, IL17RD, IL23R, INPP5E, INVS, IQCB1, KCNA1, KCNJ10, KIF1C, KIF7, KISS1R, KIT, LARS2, LETM1, LIMK1, LMBRD1, LMNB1, LYST,
LZTFL1, MBD5, MCOLN1, MECP2, MEFV, MKKS, MKS1, MRE11, MT-ATP8, MT-CO1, MT-CO2, MT-CO3, MT-ND1, MT-ND4, MT-ND5, MT-ND6, MT-TE, MT-TF, MT-TH, MT-TK, MT-TL1, MT-TP, MT-TQ, MT-TS1, MT-TS2,
MT-TW, MTFMT, MTHFR, MTR, MTRFR, MTTP, MVK, MYD88, MYO5A, MYO7A, NEB, NELFA, NEU1, NF2, NOD2, NOP56, NPHP1, NPHP3, NPHP4, NR4A2, NR5A1, NSD1, NSD2, NSMF, NTNG1,
OCA2, OFD1, OGDH, OPA3, OPHN1, PAFAH1B1, PAX6, PCDH15, PDE6D, PDZD7, PEX1, PEX10, PEX11B, PEX12, PEX13, PEX14, PEX16, PEX19, PEX2, PEX26, PEX3, PEX5, PEX6, PEX7, PHYH,
PIK3R5, PLA2G6, PLP1, PNPLA6, POLG, POLR3A, POLR3B, PRNP, PROK2, PROKR2, PRPS1, PRRT2, PSMC3IP, PTEN, PTPN22, RFC2, RNF216, RPGRIP1L, RRM2B, RTEL1, SCN1A, SDCCAG8, SEMA3A, SEMA3E, SIL1,
SLC16A2, SLC25A15, SLC26A4, SLC52A2, SLC52A3, SLC6A19, SLC6A5, SLC6A8, SLC9A6, SMARCB1, SNAI2, SNAP29, SNRPN, SOX10, SPG11, SPRY4, SPTBN2, STAT4, STUB1, SUCLA2, SYNE1, TACR3, TAT, TBL2, TCF4,
TCTN1, TCTN2, TCTN3, TERT, TGFB1, TGM6, TINF2, TLR4, TMEM138, TMEM216, TMEM231, TMEM237, TMEM67, TPP1, TREX1, TRIM32, TTC19, TTC8, TTPA, TWNK, UBE3A, USH1C, USH1G, USH2A, VHL,
VLDLR, VPS13A, WDPCP, WDR11, WDR81, WFS1, WHRN, YWHAE, ZFP90, ZNF423

Link: http://compbio.charite.de/hpoweb/showterm?id=HP:0002311
